# acromesomelic dysplasia 4

Organism: Homo sapiens
Source: Rat Genome Database disease ontology annotations
Evidence codes: IAGP association of genotype and phenotype

An acromesomelic dysplasia that is characterized by disproportionate short stature due to mesomelic shortening of the limbs and that has material basis in homozygous mutation in the PRKG2 gene on chromosome 4q21.

Genes annotated directly (3):
- POLR3K (RNA polymerase III subunit K): IAGP from ClinVar PMID:25741868
- PRKG2 (protein kinase cGMP-dependent 2): IAGP from ClinVar; IAGP from OMIM; IAGP from ClinVar PMID:25741868
- SDR42E1 (short chain dehydrogenase/reductase family 42E, member 1): IAGP from ClinVar PMID:25741868

Identifier: DOID:0081238
Synonyms: AMD4
Parent terms: is a autosomal recessive disease; is a acromesomelic dysplasia
